Set: GOBP_INTRACELLULAR_OXYGEN_HOMEOSTASIS
Species: Homo sapiens
Database: MSigDB 2026.2.Hs, GO biological process
Description: intracellular oxygen homeostasis
Exact source: GO:0032364

Members (9):
SOD2, HIF3A, AQP11, ALAS2, CIAO3, WNT7B, EPAS1, EGLN1, HIF1A
